Compound: ACITRETIN
Species: Homo sapiens
Database: Probes & Drugs

Targets (16):
- RXRG (retinoid X receptor gamma): agonist; drug target
- RARA (retinoic acid receptor alpha): agonist; drug target
- STAT3 (signal transducer and activator of transcription 3): inhibitor
- AR (androgen receptor): biochemical pActivity 5.34
- RARG (retinoic acid receptor gamma): agonist; drug target
- MAPT (microtubule associated protein tau): biochemical pActivity 4.53
- NR1I2 (nuclear receptor subfamily 1 group I member 2): biochemical pActivity 5.01
- RXRB (retinoid X receptor beta): agonist; drug target
- SMN1 (survival of motor neuron 1, telomeric): biochemical pActivity 5.5
- RXRA (retinoid X receptor alpha): agonist; drug target
- ABCB11 (ATP binding cassette subfamily B member 11): cellular pActivity 4.58
- ALDH1A1 (aldehyde dehydrogenase 1 family member A1): biochemical pActivity 4.4
- RARB (retinoic acid receptor beta): agonist; drug target
- PTGS1 (prostaglandin-endoperoxide synthase 1): biochemical pActivity 6.29
- RBP1 (retinol binding protein 1): agonist
- ABCC4 (ATP binding cassette subfamily C member 4 (PEL blood group)): cellular pActivity 4.31
